Phenotype: Bolwig organ primordium
Species: Drosophila melanogaster
Database: FlyBase phenotype annotations (phenotypic class, or the anatomical structure affected)
Description: Primordium of the embryo that gives rise to the larval Bolwig organ. It develops from the most posterior region of the visual primordium, remaining attached to the surface as the rest of the optic placode becomes internalized during stages 12-13 (Green et al., 1993). It consists of approximately 12 cells, which begin to differentiate into photoreceptors during stage 13 (Green et al., 1993). During stages 15-16, the photoreceptors move out of the epidermis and come to lie attached to the outer lining of the dorsal pouch (Green et al., 1993).
Identifier: FBbt:00005830
Synonyms: Bolwig's organ primordium; larval eye primordium; P1 BolOrg
Parent terms: is a primordium; is a anterior ectoderm derivative

Genes whose perturbation gives this phenotype (1):
- gl (glass): gl<2> PMID:15385159
